# cardiac conduction system

Organism: Danio rerio
Source: ZFIN single-gene phenotypes, by affected structure or process
Aspect: zebrafish anatomy

Anatomical system located in the heart that initiates and propagates heart contraction.  The cardiac pacemaker.

Genes whose perturbation gives this phenotype (5):
- apc (APC regulator of WNT signaling pathway): (cardiac muscle cell increased amount) apc<sd58/sd58>; twu277Tg ZDB-PUB-190814-2
- npas4l (neuronal PAS domain protein 4 like): (mislocalised) npas4l<s5/s5>; sqet33mi28Et ZDB-PUB-160907-5; (mislocalised) npas4l<s5/s5>; sqet33mi59BEt ZDB-PUB-160907-5
- rnf2 (ring finger protein 2): (decreased functionality) rnf2<ihb806/ihb806> (AB) ZDB-PUB-211116-10
- tnnt2a (troponin T type 2a (cardiac)): (mislocalised) f2Tg; sqet33mi28Et + MO1-tnnt2a ZDB-PUB-160907-5; (mislocalised) f2Tg; sqet33mi59BEt + MO1-tnnt2a ZDB-PUB-160907-5
- wnt5b (wingless-type MMTV integration site family, member 5b): (cardiac muscle cell decreased amount) wnt5b<ta98/ta98>; twu277Tg ZDB-PUB-190814-2

Further genes annotated to more specific terms (22):
- dlst (dihydrolipoamide S-succinyltransferase)
- itpr1b (inositol 1,4,5-trisphosphate receptor, type 1b)
- bue
- ddl
- mmd (monocyte to macrophage differentiation-associated)
- birc5a (baculoviral IAP repeat containing 5a)
- myh6 (myosin, heavy chain 6, cardiac muscle, alpha)
- isl1a (ISL LIM homeobox 1a)
- ppm1kb (protein phosphatase, Mg2+/Mn2+ dependent 1Kb)
- crip2 (cysteine rich protein 2)
- plcb2 (phospholipase C, beta 2)
- mbz
- hnf1ba (HNF1 homeobox Ba)
- elk
- adcy2a (adenylate cyclase 2a)
- popdc1 (popeye domain cAMP effector 1)
- dre-mir-21-2 (microRNA 21-2)
- itga5 (integrin subunit alpha 5)
- med10 (mediator complex subunit 10)
- birc5b (baculoviral IAP repeat containing 5b)
- atp1a1a.1 (ATPase Na+/K+ transporting subunit alpha 1a, tandem duplicate 1)
- tnni1b (troponin I type 1b (skeletal, slow))

Identifier: ZFA:0005063
Synonyms: cardiac pacemaker; central conduction system
Parent terms: is a anatomical entity; is a anatomical system; part of heart
Child terms with annotated genes: sinoatrial node (5); atrioventricular node (8); atrioventricular ring (12); sinoatrial ring (1)
